# Abnormal protein O-linked glycosylation

Organism: Homo sapiens
Source: Human Phenotype Ontology gene annotations

An anomaly of protein O-linked glycosylation, i.e., of the process in which a carbohydrate or carbohydrate derivative unit is added to a protein via the hydroxyl group of a serine or threonine residue.

Genes with this phenotype in their diseases (5):
- GALNT2 (polypeptide N-acetylgalactosaminyltransferase 2): congenital disorder of glycosylation, type iit (OMIM:618885, 7/7)
- SLC37A4 (solute carrier family 37 member 4): congenital disorder of glycosylation, type IIw (OMIM:619525, 7/7)
- COG4 (component of oligomeric golgi complex 4): COG4-CDG (ORPHA:263501, very frequent)
- VMA12 (vacuolar ATPase assembly factor VMA12): TMEM199-CDG (OMIM:616829, 3/4)
- ATP6AP1 (ATPase H+ transporting accessory protein 1): immunodeficiency 47 (OMIM:300972, 11/13)

Further genes annotated to more specific terms (3):
SLC35A2 DPM3 DPM2

Identifier: HP:0012358
Parent terms: is a Abnormal protein glycosylation
Child terms with annotated genes: Abnormal sialylation of O-linked protein glycosylation (2); Decreased O-mannosyl glycans on alpha-dystroglycan (1)
